Organism: Caenorhabditis elegans
Source: WormEnrichr library GO Biological Process GeneRIF Predicted zscore
Set type: genes predicted for the term from their co-expression with genes already linked to it

Genes (200):
acs-13, aka-1, ani-1, ani-2, apc-17, athp-1, athp-2, attf-3, B0511.12, bltp-2, C01F1.6, C06A1.4, C27D9.1, C32D5.10, C50B6.3, C50E3.5, C50F2.2, cbd-1, cdc-48.1, ced-3, cgh-1, chs-1, citk-2, clk-2, cpb-3,
cpg-1, cye-1, D1044.6, deps-1, dgk-4, dgtr-1, dna-2, dock-11, dog-1, duo-1, egg-3, egg-4, egg-5, egg-6, F19B10.5, F23D12.2, F25G6.9, F26F2.7, F26G1.1, F31F6.1, F31F6.2, F31F6.3, F41H10.3, F45F2.10, F54E12.2,
F56C9.10, gex-3, gla-3, gld-3, gld-4, glp-1, gls-1, gon-14, gsox-1, H04D03.2, H05L14.2, hcp-1, him-1, hpo-40, hrde-1, icp-1, ima-2, inpp-4B, ints-1, ints-2, isw-1, K09E3.7, K11H3.4, K12D12.5, kin-4,
klp-19, lat-1, let-711, let-99, lex-1, lin-36, lotr-1, M04F3.5, maco-1, maph-1.2, mask-1, mcm-2, meg-1, mel-28, memi-1, memi-2, memi-3, mex-1, mex-5, mip-1, mip-2, mre-11, mrp-4, mrp-7, msh-6,
mut-7, nefr-1, nemp-1, nmy-2, nos-1, nos-3, npp-10, npp-12, npp-14, npp-21, npp-3, npp-6, npp-7, npp-8, npp-9, ntl-2.2, oops-1, orc-1, par-3, parp-1, pgap-1, pid-5, plk-1, pold-1, pole-1,
ppm-1.D, pqn-20, pqn-59, prg-1, psme-4, ptc-1, ptr-2, puf-10, puf-11, puf-3, puf-5, puf-6, pup-2, R06C7.2, R07B7.2, R10E4.11, R119.1, rad-54.L, rcor-1, rev-3, rga-3, rict-1, rme-2, rmh-1, rnp-8,
rrf-3, rsa-2, rskn-1, rtel-1, scc-1, scc-3, sel-5, sep-1, set-9, sin-3, sinh-1, smc-4, smc-6, snpc-1.2, sqv-5, srgp-1, sumv-1, sup-17, T07C4.3, T11G6.5, T19B4.5, tbc-2, tbcd-1, tim-1, trcs-2,
ttc-17, uba-1, ubr-5, unc-40, unc-71, W06B4.1, wago-1, wago-4, wdr-5.3, wee-1.3, wrn-1, xnd-1, xpf-1, Y41D4B.4, Y48G1C.8, Y53F4B.9, Y56A3A.16, Y57A10A.31, Y59A8B.21, Y65A5A.2, zif-1, ZK688.5, ztf-20, zyg-11, zyg-9

Gene list: reproductive system development (GO:0061458)
